Organism: Homo sapiens
Source: Enrichr library Rare Diseases GeneRIF ARCHS4 Predictions
Set type: genes associated with a disease
Resource: https://www.ncbi.nlm.nih.gov/gene/about-generif

Genes (200):
ABRA, AC013461.1, ACTA1, ACTN2, ACTN3, ADPRHL1, ADSS1, AGL, ALPK3, AMPD1, ANKRD2, ANKRD23, APOBEC2, ART1, ART3, ASB10, ASB11, ASB15, ASB2, ASB5, ATP2A1, BIN1, C10orf71, CA3, CACNA1S,
CACNG1, CALML6, CAND2, CASQ1, CAVIN4, CFL2, CH17-472G23.4, CKM, CKMT2, CLCN1, CLIC5, CMYA5, COQ8A, CORO6, COX6A2, CRAT, CSRP3, DCAF6, DDIT4L, DES, DHRS7C, DUSP13B, DUSP29, DYRK1B, ENO3,
ESRRA, FBP2, FBXO32, FBXO40, FHL1, FHL3, FITM1, FXYD1, FYCO1, GAMT, GPD1L, GYS1, HJV, HSPB2, HSPB2-C11orf52, HSPB6, HSPB8, IDI2, JPH1, JPH2, KBTBD12, KCNJ12, KIF1C, KLHL31, KLHL34,
KLHL38, KLHL40, KLHL41, LDB3, LDHD, LMCD1, LMOD2, LMOD3, LRRC14B, LRRC2, LRRC20, LRRC39, MB, MSS51, MUSTN1, MYADML2, MYBPC1, MYBPC2, MYF6, MYH1, MYH2, MYH7, MYL1, MYL11, MYL3,
MYLK2, MYLK4, MYO18A, MYO18B, MYOM1, MYOM2, MYOM3, MYOT, MYOZ1, MYOZ3, MYPN, NEB, NRAP, NT5C1A, OBSCN, OGDH, OPTN, PACSIN3, PADI2, PDE4DIP, PDLIM3, PEBP4, PERM1, PFKFB1, PFKM,
PGAM2, PGM1, PHKA1, PLCD4, PLPP7, PPDPFL, PPP1R3A, PPP1R3C, PPP2R3A, PRKAG3, PROB1, PTP4A3, PYGM, RASA4B, RBM24, RP11-451G4.2, RP11-766F14.2, RPL3L, RPL7P3, RTN2, RYR1, SCN4A, SELENOP, SEMA6C, SGCA,
SGCG, SH3BGR, SHISA4, SLC25A4, SLN, SMCO1, SMPX, SMTNL1, SMTNL2, SMYD1, SNTA1, SPEG, SRL, SRPK3, SSPN, STAC3, STBD1, STYXL2, SVIL, SYNM, SYNPO, SYNPO2L, SYPL2, TACC2, TBX15,
TCAP, TCEA3, TMEM38A, TMEM52, TMOD4, TNNC1, TNNC2, TNNI1, TNNI2, TNNT1, TNNT3, TPM2, TRDN, TRIM54, TRIM63, TTN, TXLNB, UCP3, UNC45B, USP13, VGLL2, WI2-1896O14.1, XIRP2, YIPF7, ZBTB47

Gene list: Glycogen storage disease type 0 muscle
